cortisone reductase deficiency
Homo sapiens, Rat Genome Database disease ontology annotations

An endocrine system disease characterized by failure to regenerate the active glucocorticoid cortisol from cortisone resulting in adrenal hyperandrogenism.

Identifier: DOID:0090139
Synonyms: 11-beta-hydroxysteroid dehydrogenase, type i, deficiency of; adrenal androgen excess; adrenal hyperandrogenism; CORTRD
Parent terms: is a hyperandrogenism; is a steroid inherited metabolic disorder; is a Hirsutism
Child terms with annotated genes: cortisone reductase deficiency 2 (1); cortisone reductase deficiency 1 (1)
Evidence codes: EXP inferred from experiment; IAGP association of genotype and phenotype

Genes annotated directly (2):
- H6PD (hexose-6-phosphate dehydrogenase/glucose 1-dehydrogenase): EXP from CTD; IAGP PMID:12858176
- HSD11B1 (hydroxysteroid 11-beta dehydrogenase 1): EXP from CTD PMID:25526675; IAGP PMID:12858176
